Organism: Canis lupus familiaris
Source: Gene Ontology annotations
Aspect: biological process
Evidence codes: IBA biological aspect of ancestor; IEA electronic annotation; ISS sequence or structural similarity

Genes annotated directly (4):
- FRYL (FRY like transcription coactivator): involved in, IEA; IBA
- ARHGEF2 (Rho/Rac guanine nucleotide exchange factor 2): involved in, IEA; ISS
- FRY (FRY microtubule binding protein): involved in, IEA; IBA
- CYFIP2 (cytoplasmic FMR1 interacting protein 2): involved in, IBA

Genes annotated directly: involved in, IBA; IEA (25):
- A0A8I3MSR4
- CAP1 (cyclase associated actin cytoskeleton regulatory protein 1)
- CAP2 (cyclase associated actin cytoskeleton regulatory protein 2)
- CDH1 (cadherin 1)
- CDH10 (cadherin 10)
- CDH11 (cadherin 11)
- CDH12 (cadherin 12)
- CDH13 (cadherin 13)
- CDH18 (cadherin 18)
- CDH19 (cadherin 19)
- CDH2 (cadherin 2)
- CDH20 (cadherin 20)
- CDH22 (cadherin 22)
- CDH24 (cadherin 24)
- CDH26 (cadherin 26)
- CDH4 (cadherin 4)
- CDH5 (cadherin 5)
- CDH7 (cadherin 7)
- CDH8 (cadherin 8)
- CDH9 (cadherin 9)
- CDHR1 (cadherin related family member 1)
- LOC489647 (cadherin-1-like)
- LRATD1 (LRAT domain containing 1)
- NCKAP1 (NCK associated protein 1)
- SHROOM1 (shroom family member 1)

Genes annotated directly: involved in, IEA (24):
A0A8I3N396 A0A8I3NWF1 ARHGEF28 CAPZB CDH15 CDH16 CDH17 CDH3 CDH6 CLU FAT3 FAT4 GREM1 LST1 MED1 MSX1 MYH9 NCKAP1L NOTCH3 PLEC PTPRO SSH1 TGFB2 VDR

Further genes annotated to more specific terms (292):
PLXNA4, GAS7, NTN1, EPHA2, EPHB3, DAG1, GDNF, TUBB3, NELL2, TRIM46, IGFALS, SIPA1L3, LGI1, SEMA4F, FOXB1, CSF1R, DRAXIN, PLPPR4, UNC5B, RAB3A, EPHA4, APP, TENM2, LRTM2, PROX1,
FLRT3, ROBO4, SLITRK5, RAB25, ISL2, CELSR1, EFNA5, GATA1, TUBB1, SPINT2, NRP1, NBEAL2, VSIG1, MET, BRSK1, NPTN, SPAST, SPAG6, TMEM108, PITPNA, CLRN2, MAP1A, TENM3, DOCK10, SEMA6C,
SEMA3C, CELSR3, NTN4, ATF4, BOC, RAC1, FZD3, NTNG2, SEMA4G, NEO1, SLITRK2, MDGA1, LAMB4, CFAP418, SHANK1, CTNND2, SPG11, SCN11A, SEMA3E, LAMB3, MUSK, CCDC88C, LLPH, NFIB, SEMA7A,
LOC119881742, BTBD3, SLIT1, SPEGNB, KALRN, SEMA4A, EFNA3, EFNA1, TENM4, EPHB2, SLITRK4, PLXNB1, TPRN, DCDC2, UNC5D, SHANK3, EDN1, SGK1, LRP2, VPS54, PTPRH, NTN3, SH3GL2, CTTN, DAB2IP,
GAP43, A0A8I3PMX5, PLXNA1, NTN5, CLEC1B, SPI1, DSCAML1, BIN3, SEMA4D, ULK2, TRIO, WASF1, MYCBP2, PTPRJ, LAMA1, EPHB4, NYAP1, LRRK2, EFNA2, CDK5, TMEM106B, SMN, SLIT3, CHN1, WHRN,
EPHA5, ABITRAM, PPP1R8, ANKRD27, CSPG5, KIFBP, LAMB2, KLK8, EPHA1, CNTN3, ISL1, AFG3L2, RAB8A, OPHN1, EPHB1, SEMA4C, ITGB1, A0A8I3S197, ULK1, LAMA2, MPL, POF1B, MAP2, BSG, EFNB1,
CTNNB1, C9orf72, EFNA4, MAP6, SEMA3G, HMCN1, MPIG6B, EDNRA, A0A8I3RV69, SEMA5B, CDK5R1, STK11, SNX32, SRGAP2, BMP7, SEMA6B, MYO3B, MAPK8IP2, ARL13B, WDR1, PLS1, CNTN1, EPHA8, LAMA3, CTNNA2,
DACT2, RILPL2, ARHGEF25, PPP1R12C, PDZD7, UNC5C, NOTCH2, PALLD, MDGA2, ACTBL2, COBL, APLP2, ZNF365, DCC, RIC1, AMOTL2, CNTN5, OTX2, SLITRK6, SLITRK3, ACTG1, SHTN1, TUNAR, CNTN4, LHX1,
NRCAM, CHRNA7, MAP1B, MYOT, UNC5A, EPHA7, SEMA5A, ALCAM, ROBO1, NRP2, NRN1, BDNF, PACSIN1, LAMC3, CNTN6, RB1, PTK7, NTF3, NTF4, PRICKLE1, DSCAM, CNTN2, LAMC2, ALS2, ARK2C,
A0A8I3RVQ1, CELSR2, A0A8I3S159, PHACTR1, A0A8I3NQL9, MYO9B, ZDHHC17, EFNB3, FLRT1, SEMA3D, NRN1L, NTNG1, RYK, DOCK7, SEMA3B, LUZP1, SEMA4B, ENAH, ACTL8, NYAP2, SEMA3A, ARHGAP35, CDC42, SEMA6A, STC1,
SEMA3F, KIF20B, NOTCH1, A0A8I3Q597, SDK2, APLP1, EPHA10, NTRK1, EPHB6, NEFH, NFASC, A0A8I3Q402, EPHA3, SZT2, LAMB1, WNT5A, NPR2, C12orf57, PKHD1, COL18A1, SLITRK1, DBNL, VASP, PLXNA3, MAP1S,
CLDN3, CDKL3, SEMA6D, B4GALT5, USH1C, RAB10, TAOK2, NGF, EFNB2, SLIT2, SSNA1, ZFPM1, SMO, UNK, MNX1, NPTX1, LAMC1

GO term: cell morphogenesis
The developmental process in which the size or shape of a cell is generated and organized.
Identifier: GO:0000902
Synonyms: cellular morphogenesis
Parent terms: is a anatomical structure morphogenesis
Child terms with annotated genes: epithelial cell morphogenesis (16); unidimensional cell growth (1); formation of radial glial scaffolds (1); platelet morphogenesis (10); cell morphogenesis involved in neuron differentiation (226); cell projection morphogenesis (258); establishment of bipolar cell polarity involved in cell morphogenesis (1); lens fiber cell morphogenesis (3); endothelial to hematopoietic transition (1)
